REACTOME_SWI_SNF_CHROMATIN_REMODELERS
Homo sapiens, MSigDB 2026.2.Hs, Reactome pathways

SWI/SNF chromatin remodelers

Exact source: R-HSA-9932451

Members (32):
ACTB, ACTL6A, ACTL6B, ARID1A, ARID1B, ARID2, BCL11A, BCL11B, BCL7A, BCL7B, BCL7C, BICRA, BICRAL, BRD7, BRD9, DPF1, DPF2, DPF3, PBRM1, PHF10, PHF6, SMARCA2, SMARCA4, SMARCB1, SMARCC1,
SMARCC2, SMARCD1, SMARCD2, SMARCD3, SMARCE1, SS18, SS18L1
